Organism: Homo sapiens
Source: Harmonizome dataset GeneRIF Biological Term Annotations
Set type: biological term
Association: gene-biological term associations from literature-supported statements describing functions of genes
Measurement: association by literature curation

Genes (32):
CKMT1A, APOC1, PIK3CG, NR5A2, LIPG, ABCA1, STARD10, ABCA3, NFKB1, HMOX1, ICAM1, CHKA, CCL2, AKT1, MAPK3, SCARB1, PCTP, BSPH1, ABCB4, PLG, MAPK1, PCYT1A, APP, LPCAT1, TLR4,
STARD7, PTEN, LOC642355, CHKB, PITPNB, F2RL3, SREBF1

Gene list: phosphatidylcholine
